Organism: Homo sapiens
Source: DisGeNET, curated associations
Class: Disease or Syndrome

Associated genes (4):
- PAX6 (paired box 6): score 0.30; ORPHANET; 2 papers
- SALL2 (spalt like transcription factor 2): score 0.30; ORPHANET; 1 papers
- FZD5 (frizzled class receptor 5): score 0.30; ORPHANET; 1 papers
- ABCB6 (ATP binding cassette subfamily B member 6 (LAN blood group)): score 0.30; ORPHANET; 1 papers

Disease: Coloboma of eyelid
UMLS: C0521573
